regulation of collagen biosynthetic process
Homo sapiens, Harmonizome dataset GO Biological Process Annotations 2023

Any process that modulates the frequency, rate or extent of the chemical reactions and pathways resulting in the formation of collagen, any of a group of fibrous proteins of very high tensile strength that form the main component of connective tissue in animals. (Gene Ontology, GO_0032965)

Link: http://amigo.geneontology.org/amigo/term/GO_0032965
Set type: biological process
Association: gene-biological process associations from curated gene annotations
Measurement: association by literature curation

Genes (19):
AMELX, BMP4, CIITA, CREB3L1, EMILIN1, F2, F2R, HDAC2, IL6, LARP6, RGCC, RUNX1, SCX, SERPINF2, SUCO, TGFB1, TGFB3, VIM, WNT4
